Set: joint laxity
Species: Homo sapiens
Database: Harmonizome dataset HPO Gene-Disease Associations
Description: Lack of stability of a joint. (Human Phenotype Ontology, HP_0001388)
Link: http://compbio.charite.de/hpoweb/showterm?id=HP:0001388
Set type: phenotype
Association: gene-phenotype associations by mapping disease genes to disease phenotypes
Measurement: association by data aggregation

Genes (67):
ACAN, ADAMTS2, ADNP, AGA, ATP7A, B3GALT6, B3GAT3, B3GLCT, B4GALT7, CANT1, CHST14, COL1A1, COL1A2, COL3A1, COL5A1, COL6A1, COL6A2, COL6A3, COMP, CREBBP, CUL4B, DCHS1, EFNB1, FAT4, FBLN5,
FKBP10, FLNB, FMR1, GALNS, GATA1, GLB1, IFT122, IFT43, KCNJ2, KIF22, LTBP4, MED12, NOTCH2, NPR2, NSD1, ORC1, OTX2, P3H1, PAX2, PIK3CA, PIK3R1, PLOD1, PORCN, RET, RMRP,
SEC23A, SERPINH1, SKI, SLC2A10, SLC39A13, SMAD3, SRCAP, TCTN3, TGFBR1, TGFBR2, TMEM165, TNXB, TRMT10A, UBR1, WDR35, XYLT1, ZNF469
